Organism: Caenorhabditis elegans
Source: WormEnrichr library KEGG 2019
Set type: genes taking part in a curated pathway

Genes (21):
- alh-1 (Aldehyde dehydrogenase domain-containing protein;aldehyde dehydrogenase (NAD(+)))
- alh-11 (Aldehyde dehydrogenase domain-containing protein)
- alh-12 (Aldehyde dehydrogenase domain-containing protein)
- alh-2 (Aldehyde dehydrogenase domain-containing protein)
- alh-4 (Aldehyde dehydrogenase)
- alh-5 (Aldehyde dehydrogenase)
- alh-9 (Putative aldehyde dehydrogenase family 7 member A1 homolog)
- C54E4.5 (Inositol oxygenase)
- sqv-4 (UDP-glucose 6-dehydrogenase)
- ugt-15 (UDP-glucuronosyltransferase)
- ugt-18 (UDP-glucuronosyltransferase)
- ugt-23 (UDP-glucuronosyltransferase)
- ugt-46 (Putative UDP-glucuronosyltransferase ugt-46;glucuronosyltransferase)
- ugt-48 (Putative UDP-glucuronosyltransferase ugt-48)
- ugt-50 (Putative UDP-glucuronosyltransferase ugt-50;UDP-glucuronosyltransferase;glucuronosyltransferase)
- ugt-55 (Putative UDP-glucuronosyltransferase ugt-55)
- ugt-56 (Putative UDP-glucuronosyltransferase ugt-56)
- ugt-58 (Putative UDP-glucuronosyltransferase ugt-58)
- ugt-6 (UDP-glucuronosyltransferase)
- ugt-61 (UDP-glucuronosyltransferase)
- ugt-62 (UDP-glucuronosyltransferase)

Set: Ascorbate and aldarate metabolism
